Therapeutic Target Database, clinical trial target

Drugs by highest clinical status
Phase 2: ISIS-FXI; BMS-986177; IONIS-416858
Clinical trial: alpha-ketothiazole analogue 36 (inhibitor)
Investigative: FXI-AS1

Function: Factor XI triggers the middle phase of the intrinsic pathway of blood coagulation by activating factor IX.
EC number: EC 3.4.21.27
Class: mRNA target
Synonyms: Plasma thromboplastin antecedent (mRNA); PTA (mRNA); FXI (mRNA); Coagulation factor XI (mRNA)
Gene: F11
Target: Factor XI messenger RNA (F11 mRNA)
